microRNA set: mir-1913
Organism: Homo sapiens
Source: miEAA, miRBase Family precursor

microRNAs (1):
hsa-mir-1913
